# angioplasty

Organism: Homo sapiens
Source: Harmonizome dataset GeneRIF Biological Term Annotations
Set type: biological term
Association: gene-biological term associations from literature-supported statements describing functions of genes
Measurement: association by literature curation

Genes (29):
- MIR195 (microRNA 195)
- NPPB (natriuretic peptide B)
- ADA (adenosine deaminase)
- IL13 (interleukin 13)
- CAT (catalase)
- IL1B (interleukin 1 beta)
- B2M (beta-2-microglobulin)
- MMP3 (matrix metallopeptidase 3)
- C1QTNF3 (C1q and TNF related 3)
- SOD1 (superoxide dismutase 1)
- CCL2 (C-C motif chemokine ligand 2)
- KDR (kinase insert domain receptor)
- CD34 (CD34 molecule)
- CKM (creatine kinase, M-type)
- TNFRSF11B (TNF receptor superfamily member 11b)
- DPP4 (dipeptidyl peptidase 4)
- NR4A3 (nuclear receptor subfamily 4 group A member 3)
- FOXO3 (forkhead box O3)
- LPA (lipoprotein(a))
- IL10 (interleukin 10)
- EDN1 (endothelin 1)
- TXN (thioredoxin)
- IL4 (interleukin 4)
- IL1RN (interleukin 1 receptor antagonist)
- P2RY12 (purinergic receptor P2Y12)
- NR4A2 (nuclear receptor subfamily 4 group A member 2)
- CRP (C-reactive protein)
- FABP3 (fatty acid binding protein 3)
- PLA2G7 (phospholipase A2 group VII)
